GOBP_NEGATIVE_REGULATION_OF_MACROPHAGE_DIFFERENTIATION
Mus musculus, MSigDB 2026.2.Mm, GO biological process

negative regulation of macrophage differentiation

Exact source: GO:0045650

Members (8):
- Adipoq (adiponectin, C1Q and collagen domain containing)
- C1qc (complement component 1, q subcomponent, C chain)
- Gata2 (GATA binding protein 2)
- Ptpn2 (protein tyrosine phosphatase, non-receptor type 2)
- Qki (quaking, KH domain containing RNA binding)
- Taok3 (TAO kinase 3)
- Thoc5 (THO complex 5)
- Zbtb46 (zinc finger and BTB domain containing 46)
